Organism: Caenorhabditis elegans
Source: WormBase phenotype annotations

Genes whose perturbation gives this phenotype (83):
- R13H8.6: (allele) WBPaper00042548
- exp-1 (Gamma-aminobutyric acid receptor exp-1): (allele) WBPaper00061174
- daf-32: (allele) WB:WBVar00604189
- par-5 (14-3-3 domain-containing protein;14-3-3-like protein 1): (RNAi) WBPaper00028791
- daf-16 (Forkhead box protein O): (allele) WBPaper00042548; (RNAi) WBPaper00026795; (RNAi) WBPaper00027157; 1 more
- daf-19 (RFX-like transcription factor daf-19): (RNAi) WBPaper00006382
- daf-7 (Dauer larva development regulatory growth factor daf-7): (allele) WBPaper00061174; (allele) WB:WBVar00088559; (allele) WB:WBVar00088564; 3 more
- akt-1 (Serine/threonine-protein kinase akt-1): (RNAi) WBPaper00013413
- che-13 (Intraflagellar transport protein che-13): (allele) WBPaper00002087
- unc-3 (Transcription factor unc-3): (allele) WBPaper00042548
- daf-31 (N-alpha-acetyltransferase daf-31): (allele) WB:WBVar00604184
- R13H8.3 (ncRNA): (allele) WBPaper00042548
- tomm-40 (Mitochondrial import receptor subunit TOM40 homolog): (RNAi) WBPaper00038075
- daf-9 (3-ketosteroid oxygenase;Cytochrome P450): (allele) WBPaper00032886
- tph-1 (Biopterin-dependent aromatic amino acid hydroxylase family profile domain-containing protein): (allele) WBPaper00042548
- daf-2 (Insulin-like receptor subunit beta;Protein kinase domain-containing protein;receptor protein-tyrosine kinase): (allele) WBPaper00035502; (allele) WBPaper00038179; (allele) WBPaper00060588; 4 more
- ZK973.8 (BTB domain-containing protein): (RNAi) WBPaper00038374
- ogt-1 (UDP-N-acetylglucosamine--peptide N-acetylglucosaminyltransferase;protein O-GlcNAc transferase): (allele) WBPaper00036090
- sod-3 (Superoxide dismutase): (allele) WBPaper00031688
- osm-6 (Intraflagellar transport protein 52 C-terminal domain-containing protein): (allele) WBPaper00002087
- tax-4 (Cyclic nucleotide-gated channel): (allele) WBPaper00060588
- cat-6 (Protein kinase domain-containing protein): (allele) WBPaper00000932
- sgk-1 (Serine/threonine-protein kinase sgk-1): (RNAi) WBPaper00013413
- daf-3 (Smad protein daf-3): (allele) WBPaper00038374; (RNAi) WBPaper00038374
- gpa-2 (Guanine nucleotide-binding protein alpha-2 subunit): (allele) WB:WBVar00239161
- che-11 (WD_REPEATS_REGION domain-containing protein): (allele) WBPaper00000932
- che-14 (SSD domain-containing protein): (allele) WBPaper00000932
- che-2 (WD_REPEATS_REGION domain-containing protein): (allele) WBPaper00000214
- che-12 (Crescerin-like protein che-12): (allele) WBPaper00000932
- che-10 (Rootletin): (allele) WBPaper00000932; (allele) WBPaper00002087
- pdp-1 (PPM-type phosphatase domain-containing protein): (allele) WBPaper00038374; (RNAi) WBPaper00038374
- daf-10 (Intraflagellar transport protein 122 homolog): (allele) WBPaper00000932; (allele) WBPaper00002087
- akt-2 (Serine/threonine-protein kinase akt-2): (RNAi) WBPaper00013413
- daf-30: (allele) WB:WBVar00604182
- ain-2 (ALG-1): (allele) WBPaper00042548
- daf-29: (allele) WB:WBVar00604188
- mfb-1 (F-box domain-containing protein): (RNAi) WBPaper00024548
- daf-18 (Phosphatidylinositol 3,4,5-trisphosphate 3-phosphatase and dual-specificity protein phosphatase daf-18): (RNAi) WBPaper00003471; (RNAi) WBPaper00038374
- tax-2 (Cyclic nucleotide-binding domain-containing protein): (allele) WBPaper00042548; (allele) WBPaper00060588
- ZK1290.18 (ncRNA): (allele) WBPaper00042548
- tba-5 (Tubulin alpha chain): (allele) WBPaper00002087
- ins-18 (INSulin related): (allele) WB:WBVar00249387
- dyf-7 (Protein dyf-7): (allele) WBPaper00002087
- daf-5 (Ski protein homolog): (allele) WBPaper00038374; (RNAi) WBPaper00038374
- unc-31 (Calcium-dependent secretion activator): (allele) WBPaper00042548
- daf-15 (Raptor N-terminal CASPase-like domain-containing protein): (allele) WB:WBVar00088570
- linc-109 (ncRNA): (RNAi) WBPaper00006382
- lea-1 (Plant Late Embryo Abundant (LEA) related): (allele) WBPaper00062379
- cep-1 (Transcription factor cep-1): (RNAi) WBPaper00031034
- oga-1 (protein O-GlcNAcase): (allele) WBPaper00036090
- daf-11 (Receptor-type guanylate cyclase daf-11;guanylate cyclase): (allele) WB:WBVar00088572; (allele) WB:WBVar00242521
- daf-35: (allele) WB:WBVar00604187
- lim-4 (LIM/homeobox protein lim-4): (allele) WBPaper00042548
- daf-22 (Non-specific lipid-transfer protein-like 2): (allele) WB:WBVar00088593
- vab-3 (Paired box protein 6 homolog): (allele) WBPaper00000214
- osm-1 (Intraflagellar transport protein osm-1): (allele) WBPaper00002087
- let-363 (Target of rapamycin homolog): (RNAi) WBPaper00006252
- cmk-1 (Calcium/calmodulin-dependent protein kinase type 1): (allele) WBPaper00048507
- daf-28 (uncharacterized protein): (allele) WBPaper00038179
- che-3 (Cytoplasmic dynein 2 heavy chain 1): (allele) WBPaper00000214; (allele) WBPaper00002087
- osm-3 (Osmotic avoidance abnormal protein 3): (allele) WBPaper00000932; (allele) WBPaper00002087
- nsy-1 (Mitogen-activated protein kinase kinase kinase nsy-1;mitogen-activated protein kinase kinase kinase): (allele) WBPaper00002589
- nhr-85 (Nuclear hormone receptor family member nhr-85): (RNAi) WBPaper00006412
- mec-1 (BPTI/Kunitz inhibitor domain-containing protein;CRE-MEC-1 protein;Papilin): (allele) WBPaper00000932
- hmr-1 (Cadherin-related hmr-1): (RNAi) WBPaper00006382
- pdhk-2 (putative): (RNAi) WBPaper00038374
- daf-33: (allele) WB:WBVar00604185
- pkc-1 (Protein kinase C;Protein kinase C-like 1B): (allele) WBPaper00040215
- sod-2 (Superoxide dismutase): (allele) WBPaper00031688
- K08H10.17: (allele) WBPaper00062379
- gpa-3 (Guanine nucleotide-binding protein alpha-3 subunit): (allele) WB:WBVar00239154
- str-2 (Serpentine receptor class r-10): (allele) WBPaper00061174
- egl-8 (1-phosphatidylinositol 4,5-bisphosphate phosphodiesterase;1-phosphatidylinositol 4,5-bisphosphate phosphodiesterase beta egl-8;Phosphoinositide phospholipase C): (allele) WBPaper00040215
- R13H8.5 (ncRNA): (allele) WBPaper00042548
- daf-6 (SSD domain-containing protein): (allele) WBPaper00000932; (allele) WBPaper00002087
- dyf-2 (WD repeat-containing protein dyf-2): (allele) WBPaper00002087
- daf-12 (Nuclear hormone receptor HR3;Nuclear hormone receptor family member daf-12): (allele) WBPaper00035502
- aap-1 (SH2 domain-containing protein): (allele) WBPaper00060588
- mec-8 (RRM domain-containing protein): (allele) WBPaper00000932
- ins-35 (INSulin related): (RNAi) WBPaper00049183
- ftt-2 (14-3-3 domain-containing protein;14-3-3-like protein 2): (RNAi) WBPaper00028791
- daf-34: (allele) WB:WBVar00604186
- ain-1 (ALG-1 INteracting protein): (allele) WBPaper00042548

Further genes annotated to more specific terms (169):
pdk-1, pqn-2, bec-1, strm-1, flp-1, ant-1.1, cri-3, C47E8.11, ins-32, abu-1, 21ur-12283, F47B8.3, cpr-1, daf-1, ins-23, sma-20, pgph-1, bus-19, pptr-2, fat-1, hsf-1, daf-41, R13H8.4, unc-119, xpa-1,
glc-4, mig-6, ech-2, dyf-9, cpt-5, abu-7, scrm-1, daf-4, W03G1.5, pqn-71, aak-1, age-1, math-33, Y39B6A.1, ttbk-4, sbt-1, hen-1, dyf-5, F44D12.8, ctsa-1.2, lap-1, F47B8.4, cha-1, atp-2, abu-14,
qui-1, dyf-4, gck-2, osm-5, hsp-90, lin-41, let-277, let-298, srh-100, fbxl-1, ttbk-3, clc-1, metl-13, dct-17, eef-2, lin-26, aak-2, lys-8, flp-17, daf-37, eak-3, cyp-35A3, abu-6, scrm-6, daf-25,
rle-1, dyf-6, dyf-11, fath-1, kel-8, bar-1, sur-6, che-1, sma-2, pqn-74, brp-1, abu-15, kin-29, pgph-3, col-19, D2092.13, rpl-24, abu-8, appg-1, F45D3.4, hsd-2, 21ur-2713, rps-3, 21ur-7573, set-4,
swsn-1, flp-18, flp-11, F59B1.2, aqp-2, fem-2, cut-6, F35E12.10, daf-26, unc-84, ZK896.5, snfc-5, dct-14, ufm-1, unc-17, flp-25, C10C5.4, C08A9.3, F52E1.5, dyf-1, flp-8, arf-1, lys-1, mars-1, edc-3,
C05D2.11, col-121, ptp-2, rsa-1, skr-9, dct-5, flp-21, Y38C1AA.6, F35E12.9, sgo-1, cdh-12, lbp-6, unc-52, maco-1, col-119, Y69H2.3, sgt-1, daf-8, F30H5.3, hpo-15, pgph-2, T22D1.5, Y48G1A.8, pqn-13, calu-1,
D1007.20, pptr-1, din-1, mir-353, ccb-1, 21ur-13012, npr-39, skr-8, mks-6, flp-10, daf-14, num-1, scd-2, tatn-1, dyf-3, flp-26, unc-43, E02C12.8, C39D10.7

Phenotype: dauer formation variant
Characteristic entry into the dauer stage is altered compared to control animals.
Identifier: WBPhenotype:0000637
Parent terms: is a dauer development phenotype
Child terms with annotated genes: dauer constitutive (131); dauer defective (75); dauer gonad arrest variant (3)
